# Type 2 diabetes mellitus

Organism: Rattus norvegicus
Source: miEAA, MNDR precursor

microRNAs (1):
- rno-mir-130a
